# ZNF512B (zinc finger protein 512B)

Organism: Homo sapiens
Source: ChEA3 tissue library, colon
Content: genes co-expressed with the factor in samples of this tissue

Co-expressed genes (300):
PTMS, SLC12A4, HOMER3, MLLT1, ZDHHC8, TOX2, SKI, SOX12, FGFR1, TUBB6, MAPK11, PKN1, LDB1, DLG4, SLC39A13, NINL, VAT1, APBB1, GNAI2, ACTR1A, RUSC2, MTSS2, PIP5K1C, PRKACA, PRRC2A,
HDAC7, GNA12, PLEKHM2, RTL5, RIPOR1, BCL9L, CIC, AHDC1, NLGN2, DENND5A, CNTNAP1, MARK4, ATXN2L, RTL8C, ZC3H7B, ANXA5, LTBP3, GRB10, TEAD2, TBC1D25, MSN, PLPPR2, ZYX, TUBG2, SIN3B,
SHC1, SH3GL1, WIZ, LGALS1, ABLIM3, SPINDOC, PPM1F, DUSP7, PLCG1, GALNT18, MMP17, ARHGEF17, PACS1, PIEZO1, CDR2L, CHST15, ELOVL5, SETD1A, MTCL2, KLHL5, SHISA4, DCHS1, GRINA, ADAMTS7, ATN1,
CMTM3, ZNF618, CYB5R3, MYH10, SYDE1, CAV1, INKA1, ITPRIP, A4GALT, MAP4, SLC41A1, TGFB1, KIFC3, MAP3K3, RBMS1, ANKRD52, PHC2, SDC3, TSPAN4, SEC14L1, PRAF2, RDX, PXDC1, NR2F1, EHD2,
ERF, SGSM2, TMEM109, C11orf68, CALHM2, TMEM256-PLSCR3, PHC1, ASAP1, EXOC7, FJX1, SCARA3, PBX2, NCKAP5L, UBTD1, SUFU, ATP8B2, CTIF, PLOD1, RFLNB, UBAP2L, RAI1, MAF1, SELENON, RTL8B, ELK3,
VKORC1, RELA, TMEM132A, SUPT6H, DEF8, MECP2, LL0XNC01-240C2.1, STX2, VIM, ATP11A, SH3PXD2B, TBKBP1, NXN, CD99L2, PHC1P1, BEX3, KIRREL1, DBN1, PEAR1, SYNGAP1, PLBD2, CHST14, TSPAN18, BAG6, P3H3,
SFXN3, SMARCD1, TCF7L1, NUAK1, FBXO10, SF1, MAPK12, ITGA5, QKI, MICB, SEPTIN5, RAB11FIP5, SEPTIN9, EXTL3, HHEX, GAS2L1, SYNGR3, CAV2, BMERB1, FAM219A, TTYH3, POM121C, PXDN, DNAAF9, APBA2,
PI4K2A, CSNK1E, LCAT, ARHGAP23, LAMB2, CBX6, NFKB2, NBPF8, IQSEC1, DIPK1B, C8orf58, ANXA6, PNMA1, LZTS2, SCRN1, ABCC1, LAMC1, SRF, GDI1, TIMP2, SLC2A6, MSTO2P, WASF1, MCAM, WWC2,
KIF3C, FUS, TNPO2, GIT1, RP11-686D22.3, MAP2K7, NDST1, KIAA0930, TLN1, MAP3K10, MAP4K2, TMEM240, RASA3, LRRC3, COL4A5, EFEMP2, FGD1, MAP4K4, GDPD5, DEGS1, CDC25B, TNFAIP1, SRPX, N4BP3, WBP2,
POM121, PLXND1, AC255361.1, SAMD14, FBXL7, RP11-435F17.3, GRAMD1A, ASXL1, PEA15, LDOC1, LAMA5, BOK, BCORL1, COL18A1, SNCA, RAB11FIP3, CCN1, UBE2R2, NFATC1, LSM10, PRRC2B, PALM, PARVB, SAMD4B, CSGALNACT1,
RAI14, ZNF469, FKBP10, PPP1R18, RP11-599J14.2, PITPNM2, ERCC2, CDK2AP2P2, LRRC8C, ENTREP3, GNB1, FNDC4, STIMATE, POLR2A, NT5DC2, PLD2, TPD52L2, GNL1, RP4-730K3.3, GLIS2, RPS6KA2, UBE2Z, CCNY, PDLIM7, SLC26A11,
VEGFB, KCND1, SH3RF3, ANKRD33B, CNN2, RAB35, GANAB, SH3TC1, MAGEE1, AC000078.5, ZFP36L1, MAGED2, DBNDD1, ARVCF, DPP7, FLII, NUMBL, PDGFB, STRN4, NES, ZMYM3, TCEA2, KRABD3, AC108463.2, ZNF304
